DNA replication-dependent chromatin assembly
Bos taurus, Gene Ontology annotations

The formation of nucleosomes on newly synthesized DNA, coupled to strand elongation.

Identifier: GO:0006335
Parent terms: is a chromatin organization
Aspect: biological process
Evidence codes: IBA biological aspect of ancestor; IEA electronic annotation; ISS sequence or structural similarity

Genes annotated directly (5):
- ASF1A (anti-silencing function 1A histone chaperone): involved in, IBA; IEA
- ASF1B (anti-silencing function 1B histone chaperone): involved in, IBA; IEA
- CHAF1A (chromatin assembly factor 1 subunit A): involved in, ISS; IBA
- NASP (nuclear autoantigenic sperm protein): acts upstream of or within, ISS | involved in, ISS; IBA
- RBBP4 (RB binding protein 4, chromatin remodeling factor): involved in, IEA; ISS

Genes annotated directly: involved in, IEA (4):
CABIN1 CHAF1B HAT1 UBN1
